Gene list: PMC9927941-jci-133-163612-s046.xlsx-Sheet1-Table S12 PAX5 Expression Correlates P 0 05 With Expression Of 126 Of The Other T2D DEGs PAX5
Species: Homo sapiens
Database: Enrichr library Rummagene transcription factors
Study: PMC9927941
Set type: gene sets mined from supplementary tables of open-access papers
Resource: https://rummagene.com/

Genes (122):
- AASS (aminoadipate-semialdehyde synthase)
- ACAN (aggrecan)
- ACBD3 (acyl-CoA binding domain containing 3)
- ADAMTS5 (ADAM metallopeptidase with thrombospondin type 1 motif 5)
- AGTR1 (angiotensin II receptor type 1)
- ALKBH7 (alkB homolog 7, RNA demethylase)
- AOC1 (amine oxidase copper containing 1)
- ASB9 (ankyrin repeat and SOCS box containing 9)
- ASIC2 (acid sensing ion channel subunit 2)
- ASTN1 (astrotactin 1)
- ATP6V1A (ATPase H+ transporting V1 subunit A)
- ATP8A2 (ATPase phospholipid transporting 8A2)
- BARX1 (BARX homeobox 1)
- BTBD10 (BTB domain containing 10)
- CA5B (carbonic anhydrase 5B)
- CACNG5 (calcium voltage-gated channel auxiliary subunit gamma 5)
- CAPRIN1 (cell cycle associated protein 1)
- CAVIN3 (caveolae associated protein 3)
- CCDC85B (coiled-coil domain containing 85B)
- CD5 (CD5 molecule)
- CDKN1C (cyclin dependent kinase inhibitor 1C)
- CFD (complement factor D)
- CH25H (cholesterol 25-hydroxylase)
- CHL1 (cell adhesion molecule L1 like)
- CISD2 (CDGSH iron sulfur domain 2)
- CLDN12 (claudin 12)
- CLTRN (collectrin, amino acid transport regulator)
- CMTR2 (cap methyltransferase 2)
- COMP (cartilage oligomeric matrix protein)
- CPXM2 (carboxypeptidase X, M14 family member 2)
- CST7 (cystatin F)
- DKK3 (dickkopf Wnt signaling pathway inhibitor 3)
- ELFN1 (extracellular leucine rich repeat and fibronectin type III domain containing 1)
- EPHA8 (EPH receptor A8)
- ERICH5 (glutamate rich 5)
- F11 (coagulation factor XI)
- F12 (coagulation factor XII)
- FAM20A (FAM20A golgi associated secretory pathway pseudokinase)
- FBLN1 (fibulin 1)
- FERMT3 (FERM domain containing kindlin 3)
- FSTL4 (follistatin like 4)
- FXR1 (FMR1 autosomal homolog 1)
- GABRA2 (gamma-aminobutyric acid type A receptor subunit alpha2)
- GAD1 (glutamate decarboxylase 1)
- GLB1L2 (galactosidase beta 1 like 2)
- GNAL (G protein subunit alpha L)
- GPAA1 (glycosylphosphatidylinositol anchor attachment 1)
- GPM6A (glycoprotein M6A)
- GPX3 (glutathione peroxidase 3)
- HS6ST2 (heparan sulfate 6-O-sulfotransferase 2)
- HSD17B13 (hydroxysteroid 17-beta dehydrogenase 13)
- IGFBP2 (insulin like growth factor binding protein 2)
- ISX (intestine specific homeobox)
- KCNA1 (potassium voltage-gated channel subfamily A member 1)
- KCNAB2 (potassium voltage-gated channel subfamily A regulatory beta subunit 2)
- KCNG3 (potassium voltage-gated channel modifier subfamily G member 3)
- KCNK9 (potassium two pore domain channel subfamily K member 9)
- MRGPRF (MAS related GPR family member F)
- MTUS2 (microtubule associated scaffold protein 2)
- MYRIP (myosin VIIA and Rab interacting protein)
- NDUFS7 (NADH:ubiquinone oxidoreductase core subunit S7)
- NEFL (neurofilament light chain)
- NEFM (neurofilament medium chain)
- NHLH2 (nescient helix-loop-helix 2)
- NIPAL4 (NIPA like domain containing 4)
- NKX6-2 (NK6 homeobox 2)
- NMD3 (NMD3 ribosome export adaptor)
- NR1H2 (nuclear receptor subfamily 1 group H member 2)
- NUCB1 (nucleobindin 1)
- NUF2 (NUF2 component of NDC80 kinetochore complex)
- NXPH3 (neurexophilin 3)
- OLIG3 (oligodendrocyte transcription factor 3)
- PAQR5 (progestin and adipoQ receptor family member 5)
- PCDH20 (protocadherin 20)
- PCOLCE2 (procollagen C-endopeptidase enhancer 2)
- PDE7B (phosphodiesterase 7B)
- PDHX (pyruvate dehydrogenase complex component X)
- PDZRN3 (PDZ domain containing ring finger 3)
- PPP1R15B (protein phosphatase 1 regulatory subunit 15B)
- PRELP (proline and arginine rich end leucine rich repeat protein)
- PTCHD1 (patched domain containing 1)
- PTGDS (prostaglandin D2 synthase)
- PTP4A3 (protein tyrosine phosphatase 4A3)
- RAB33B (RAB33B, member RAS oncogene family)
- RAMP3 (receptor activity modifying protein 3)
- RASD2 (RASD family member 2)
- RASGRP1 (RAS guanyl releasing protein 1)
- RBBP8 (RB binding protein 8, endonuclease)
- REX1BD (required for excision 1-B domain containing)
- RGS8 (regulator of G protein signaling 8)
- RIPOR2 (RHO family interacting cell polarization regulator 2)
- ROR2 (ROR family WNT receptor 2)
- RPRD1A (regulation of nuclear pre-mRNA domain containing 1A)
- SBK3 (SH3 domain binding kinase family member 3)
- SCYL2 (SCY1 like pseudokinase 2)
- SELENOO (selenoprotein O)
- SERPINE2 (serpin family E member 2)
- SERPINF1 (serpin family F member 1)
- SFRP1 (secreted frizzled related protein 1)
- SIX6 (SIX homeobox 6)
- SLC24A2 (solute carrier family 24 member 2)
- SLC2A2 (solute carrier family 2 member 2)
- SLC2A5 (solute carrier family 2 member 5)
- SLC47A1 (solute carrier family 47 member 1)
- SLC47A2 (solute carrier family 47 member 2)
- SOCS1 (suppressor of cytokine signaling 1)
- SOD3 (superoxide dismutase 3)
- SOX18 (SRY-box transcription factor 18)
- SSTR5 (somatostatin receptor 5)
- ST8SIA1 (ST8 alpha-N-acetyl-neuraminide alpha-2,8-sialyltransferase 1)
- STBD1 (starch binding domain 1)
- STC2 (stanniocalcin 2)
- SULF2 (sulfatase 2)
- SYNDIG1 (synapse differentiation inducing 1)
- SYT1 (synaptotagmin 1)
- SYT12 (synaptotagmin 12)
- TAFA4 (TAFA chemokine like family member 4)
- TENT4B (terminal nucleotidyltransferase 4B)
- TMEM59L (transmembrane protein 59 like)
- TNFSF11 (TNF superfamily member 11)
- TTC7B (tetratricopeptide repeat domain 7B)
- TUBB2B (tubulin beta 2B class IIb)
